Gene set: TBC1D22A
Species: Homo sapiens
Database: Enrichr library BioPlex 2017
Set type: proteins that physically interact with the named protein or belong to its complex
Resource: http://bioplex.hms.harvard.edu/

Genes (15):
TBC1D22B, KIRREL1, EFNB3, EXOG, ACSL4, EPHA4, FLYWCH2, NECTIN2, MICU1, MICU2, DNAJB5, FDXR, SUPT6H, ACBD3, DNAJB4
